# UDP-glucosyltransferase activity

Organism: Macaca mulatta
Source: Gene Ontology annotations
Aspect: molecular function
Evidence codes: IBA biological aspect of ancestor; IEA electronic annotation

Catalysis of the transfer of a glucosyl group from UDP-glucose to an acceptor molecule.

Genes annotated directly (2):
- POGLUT2 (protein O-glucosyltransferase 2): enables, IEA
- POGLUT1 (protein O-glucosyltransferase 1): enables, IBA; IEA

Further genes annotated to more specific terms (13):
- ALG5 (ALG5 dolichyl-phosphate beta-glucosyltransferase)
- B3GLCT (beta 3-glucosyltransferase)
- EPM2A (EPM2A glucan phosphatase, laforin)
- EXPH5 (exophilin 5)
- GYG1 (glycogenin 1)
- GYG2 (glycogenin 2)
- GYS1 (glycogen synthase 1)
- GYS2 (glycogen synthase 2)
- UGCG (UDP-glucose ceramide glucosyltransferase)
- UGGT1 (UDP-glucose glycoprotein glucosyltransferase 1)
- UGGT2 (UDP-glucose glycoprotein glucosyltransferase 2)
- UGT3A1 (UDP glycosyltransferase family 3 member A1)
- UGT3A2 (UDP glycosyltransferase family 3 member A2)

Identifier: GO:0035251
Parent terms: is a UDP-glycosyltransferase activity; is a glucosyltransferase activity
Child terms with annotated genes: UDP-glucose:glycoprotein glucosyltransferase activity (2); alpha-1,4-glucan glucosyltransferase (UDP-glucose donor) activity (3); dolichyl-phosphate beta-glucosyltransferase activity (1); ceramide glucosyltransferase activity (1); glycogenin glucosyltransferase activity (2); isoflavone 7-O-glucosyltransferase activity (2); EGF-domain serine glucosyltransferase activity (2); O-fucosylpeptide 3-beta-glucosyltransferase activity (1)
